Organism: Rattus norvegicus
Source: Reactome, Enrichment Map gene sets
Note: members projected from human orthologs

Genes (163):
Abl1, AC109542.1, Actb, Aebp2, Ajuba, Akap8l, Ash2l, Atf7ip, Baz1b, Bod1l1, Cbx5, Ccnc, Cdk5, Cdk8, Crebbp, Cxxc1, Ddx21, Dek, Dnmt1, Dnmt3a, Dnmt3b, Dr1, Eed, ENSRNOG00000062927, ENSRNOG00000066901,
Ep300, Ercc6, Ezh2, Giot1, Gps2, Gsk3b, H2ab2, H2ac10, H2ac18, H2ac4, H2aj, H2ax, H2az2, H2bc1, H2bc12, H2bc27, H3c15, H3f3b, H4c1, Hcfc1, Hcfc2, Hdac3, Hist1h2bc, Hist1h2bo, Hist1h2bq,
Jarid2, Kansl1, Kansl2, Kansl3, Kat14, Kat2a, Kat2b, Kat8, Kmt2a, Kmt2b, Kmt2c, LOC102546572, LOC108348302, LOC120094816, LOC120098305, Mbd2, Mbip, Mcrs1, Med1, Med10, Med12, Med13, Med14, Med16, Med17,
Med20, Med23, Med24, Med27, Med30, Med31, Med4, Med6, Men1, Morc2, Mphosph8, Mtf2, Mybbp1a, Myo1c, Ncoa1, Ncoa2, Ncoa3, Ncoa4, Ncor2, Ogt, Pagr1, Paxip1, Phf1, Phf19, Phf20,
Phf20l1, Polr1a, Polr1b, Polr1c, Polr1e, Polr1f, Polr1g, Polr1h, Polr2e, Polr2f, Pparg, Ppargc1a, Ppargc1b, Pphln1, Psip1, Rb1, Rbbp5, Rbbp7, Rrp8, Rxra, Setd1a, Setd1b, Setdb1, Sf3b1, Sgf29,
Sirt1, Smarca5, Suv39h1, Suz12, Tada2a, Tada3, Taf1a, Taf1b, Taf1c, Taf1d, Tasor, Tasp1, Tbl1x, Tbl1xr1, Tbp, Tdg, Trim28, Wdr5, Wdr82, Yeats2, Zfp239l1, Zfp317, Zfp324, Zfp354a, Zfp382,
Zfp472, Zfp52, Zfp54, Zfp563, Zfp629, Zfp708, Zfp808l3, Zfp867, Zfp868, Zfp869, Zfp870, Zfp950, Zzz3

Pathway: Epigenetic regulation of gene expression
Identifier: R-RNO-212165.1
